Organism: Homo sapiens
Source: miEAA, NPInter mature

microRNAs (18):
hsa-miR-1180-3p, hsa-miR-194-3p, hsa-miR-214-3p, hsa-miR-221-3p, hsa-miR-3166, hsa-miR-3182, hsa-miR-3194-5p, hsa-miR-4257, hsa-miR-4291, hsa-miR-516a-3p, hsa-miR-516b-3p, hsa-miR-541-3p, hsa-miR-574-3p, hsa-miR-593-3p, hsa-miR-644a, hsa-miR-654-3p, hsa-miR-761, hsa-miR-92a-1-5p

microRNA set: KLC4
